Disease: hypomyelinating leukodystrophy 14
Species: Rattus norvegicus
Database: Rat Genome Database disease ontology annotations
Description: A hypomyelinating leukodystrophy that is characterized by hypotonia, almost complete lack of motor or cognitive skills, and absent language development and that has material basis in homozygous mutation in the UFM1 gene on chromosome 13q13.
Identifier: DOID:0080296
Synonyms: HLD14; UFM1-RELATED CONDITION
Parent terms: is a autosomal recessive disease; is a hypomyelinating leukodystrophy
Evidence codes: ISO sequence orthology

Genes annotated directly (1):
- Ufm1 (ubiquitin-fold modifier 1): ISO from OMIM; ISO from ClinVar PMID:25741868
